Organism: Macaca mulatta
Source: Gene Ontology annotations
Aspect: biological process
Evidence codes: IBA biological aspect of ancestor; IEA electronic annotation

Genes annotated directly (3):
- RACGAP1 (Rac GTPase activating protein 1): involved in, IEA
- ANLN (anillin, actin binding protein): involved in, IBA
- RTKN (rhotekin): involved in, IBA

Further genes annotated to more specific terms (4):
IQGAP1, IQGAP2, IQGAP3, PLEC

GO term: actomyosin contractile ring assembly
The process of assembly of a ring composed of actin, myosin, and associated proteins that will function in cytokinesis.
Identifier: GO:0000915
Synonyms: contractile ring assembly; cytokinesis, actomyosin contractile ring assembly
Parent terms: is a assembly of actomyosin apparatus involved in cytokinesis; is a actomyosin contractile ring organization
Child terms with annotated genes: mitotic actomyosin contractile ring assembly (3); actomyosin contractile ring assembly actin filament organization (4)
